Gene list: GOBP_L_SERINE_CATABOLIC_PROCESS
Species: Mus musculus
Database: MSigDB 2026.2.Mm, GO biological process
Description: L-serine catabolic process
Exact source: GO:0006565

Members (6):
- Cbs (cystathionine beta-synthase)
- Shmt1 (serine hydroxymethyltransferase 1 (soluble))
- Sdsl (serine dehydratase-like)
- Agxt (alanine-glyoxylate aminotransferase)
- Shmt2 (serine hydroxymethyltransferase 2 (mitochondrial))
- Sds (serine dehydratase)
